Quinine
Homo sapiens, DSigDB

Evidence: PubChem bioassay activity

Targets (3):
- CYP2D6 (cytochrome P450 family 2 subfamily D member 6 (gene/pseudogene)): Potency 6.3096 uM
- THRB (thyroid hormone receptor beta): Potency 0.0631 uM
- AHR (aryl hydrocarbon receptor): AhR Potency (uM) 23.7101 uM
